Kinase: PKCeta (protein kinase C eta)
Species: Homo sapiens
Database: KEA3, NetworKIN library
Content: substrates predicted by NetworKIN

Predicted substrates (213):
ABL2, ACTB, ACTG1, ADCY1, ADCY2, ADCY3, ADCY6, ADCY9, ADRA1B, ADRB2, AGTR1, AKAP12, ANXA1, ANXA2, APP, AR, ARAF, ARHGDIA, ATP6AP1, ATRX, BCAR1, BCAR3, BCL2, BCR, BDKRB2,
BLNK, BRAF, BTK, CABIN1, CAMK4, CARD11, CASP3, CASR, CAV1, CCKAR, CD3G, CD4, CD44, CDCP1, CDH1, CDH5, CDK2, CEACAM1, CFTR, CIT, CLDN1, CLDN4, CLDN7, CREBBP, CRK,
CSK, CTNNA1, CTNNB1, CTNND1, CTTN, CUX1, CYTH1, DAB2, DAPP1, DLGAP3, DNM2, DNMT3B, DOCK1, EDNRA, EGFR, EIF3A, ELMO1, EP300, EPHA2, EPHA3, EPHA4, EPHA5, EPS8, ERBB2, ESR1,
EWSR1, EZR, F11R, FARP2, FOXP1, FPR2, FYB1, FYN, GIT2, GJA1, GJB1, GNA12, GNA15, GNAI2, GNAQ, GNAZ, GPRC6A, GRIN2A, GRIN2B, GRK2, GUCY1A1, HMOX1, HRAS, ICAM1, IKBKG,
IL2RA, INSR, IRS1, ITGA4, ITGB2, ITGB4, ITGB7, JAK1, KALRN, KHDRBS1, KIT, KNG1, KRT10, KRT18, LPAR1, LTB4R, LYN, MAP2, MAP3K1, MAP3K2, MAP3K4, MAPK1, MAPK3, MAPK8IP3, MARCKS,
MARCKSL1, MATR3, MEF2C, MGMT, MSN, NCF1C, NCOA6, NEDD9, NEFL, NF1, NFATC2, NHERF1, NOS3, NTSR1, NUMB, OCLN, P2RY2, PAK2, PAK4, PARD3, PARD6A, PDE4D, PDGFRA, PDIA3, PEBP1,
PLCB1, PLD1, PLD2, PLEK, PPP1CC, PPP3CA, PRKCA, PRKCD, PRKCE, PRKCG, PRKCH, PRKCQ, PRKCZ, PRKD1, PSMD9, PTEN, PTK2B, PTPN1, PTPN12, PTPN22, PXN, RAF1, RALA, RASGRP1, RB1,
RBCK1, RELA, RHOA, RHOQ, ROCK2, RPS6KB1, S1PR1, SH3GL1, SIRPA, SOS1, SPN, SPP1, SPRY2, SRC, STK39, SYK, TERF2IP, TFRC, TGFB1I1, TJP1, TJP2, TJP3, TNFAIP3, TNNI3, TP53,
TRPV1, TRPV6, VAMP7, VAV2, VCL, VIM, VTN, WEE1, YBX3, YES1, YWHAB, YWHAH, YWHAZ
